microtubule cytoskeleton
Xenopus tropicalis, Gene Ontology annotations

The part of the cytoskeleton (the internal framework of a cell) composed of microtubules and associated proteins.

Identifier: GO:0015630
Parent terms: is a cytoskeleton
Child terms with annotated genes: manchette (1); microtubule organizing center (380); spindle (186); microtubule (159); microtubule associated complex (101); cortical microtubule cytoskeleton (1)
Aspect: cellular component
Further genes annotated only to more specific terms: 580
Evidence codes: IBA biological aspect of ancestor; IEA electronic annotation; ISS sequence or structural similarity

Genes annotated directly (1):
- spast (spastin): colocalizes with, ISS

Genes annotated directly: located in, IEA (27):
apc, apc2, cep43, cimip2b, cimip2c, clip1, clip2, dctn1, dnai1, dst, dynll1, dynll2, dysf, enkd1, enkur, fes, lats1, lats2, LOC101732615, LOC108648949, nek2, prc1, prc1.2, ttbk1, ttbk2,
tubb4b, tubg1

Genes annotated directly: located in, IEA | is active in, IBA (9):
- tekt4 (tektin 4)
- map7 (microtubule associated protein 7)
- tekt3 (tektin 3)
- spag6 (sperm associated antigen 6)
- tekt1 (tektin 1)
- map7d1 (MAP7 domain containing 1)
- tekt2 (tektin 2)
- map7d2 (MAP7 domain containing 2)
- map7d3 (MAP7 domain containing 3)

Genes annotated directly: is active in, IBA (58):
- agbl2 (AGBL carboxypeptidase 2)
- agbl3 (AGBL carboxypeptidase 3)
- agbl5 (AGBL carboxypeptidase 5)
- agtpbp1 (ATP/GTP binding carboxypeptidase 1)
- arl2 (ARF like GTPase 2)
- arl3 (ARF like GTPase 3)
- arl3l2 (ADP-ribosylation factor-like 3, like 2)
- bend5 (BEN domain containing 5)
- bmerb1 (bMERB domain containing 1)
- ccser2 (coiled-coil serine rich protein 2)
- ckap2 (cytoskeleton associated protein 2)
- fmn1 (formin 1)
- fmn2 (formin 2)
- gtse1 (G2 and S-phase expressed 1)
- kifc2 (kinesin family member C2)
- kifc3 (kinesin family member C3)
- LOC100489248 (tubulin monoglycylase TTLL3)
- LOC100490189 (tubulin monoglycylase TTLL3)
- LOC100490298 (kinesin-like protein KIN-14R)
- LOC100493511 (tubulin monoglycylase TTLL3)
- LOC100496251 (tubulin monoglycylase TTLL3)
- LOC101730880 (tubulin monoglycylase TTLL3)
- LOC101730911 (tubulin monoglycylase TTLL3)
- LOC101734221 (tubulin monoglycylase TTLL3)
- LOC105946870 (tubulin monoglycylase TTLL3)
- LOC105947023 (tubulin monoglycylase TTLL3)
- LOC116408257 (tubulin monoglycylase TTLL3-like)
- LOC116409496 (tubulin monoglycylase TTLL3-like)
- LOC116409788 (tubulin monoglycylase TTLL3-like)
- LOC116410516 (tubulin monoglycylase TTLL3-like)
- LOC116411000 (tubulin monoglycylase TTLL3-like)
- lrriq1 (leucine-rich repeats and IQ motif containing 1)
- map2 (microtubule associated protein 2)
- map4 (microtubule associated protein 4)
- mapt (microtubule associated protein tau)
- mast1 (microtubule associated serine/threonine kinase 1)
- mast2 (microtubule associated serine/threonine kinase 2)
- mast3 (microtubule associated serine/threonine kinase 3)
- mast4 (microtubule associated serine/threonine kinase family member 4)
- nav1 (neuron navigator 1)
- pafah1b1 (platelet activating factor acetylhydrolase 1b regulatory subunit 1)
- ppp1r42 (protein phosphatase 1 regulatory subunit 42)
- rassf1 (Ras association domain family member 1)
- septin10 (septin 10)
- septin11 (septin 11)
- septin12 (septin 12)
- septin2 (septin 2)
- septin3 (septin 3)
- septin4 (septin 4)
- septin5 (septin 5)
- septin5.2 (septin 5 gene 2)
- septin6 (septin 6)
- septin7 (septin 7)
- septin8 (septin 8)
- septin9 (septin 9)
- tbca (tubulin folding cofactor A)
- ttll3 (tubulin tyrosine ligase like 3)
- XB5950141 (uncharacterized XB5950141)
